Disease: multiple epiphyseal dysplasia 1
Species: Mus musculus
Database: Alliance of Genome Resources disease annotations
Description: A multiple epiphyseal dysplasia that has material basis in heterozygous mutation in the COMP gene on chromosome 19p13.
Identifier: DOID:0070303
Synonyms: EDM1; MED1; multiple epiphyseal dysplasia, cartilage oligomeric matrix protein related; multiple epiphyseal dysplasia, COMP-related; MULTIPLE EPIPHYSEAL DYSPLASIA TYPE 1; polyepiphyseal dysplasia type 1
Parent terms: is a autosomal dominant disease; is a multiple epiphyseal dysplasia
Evidence codes: IEA electronic annotation

Associated genes (1):
- Comp (cartilage oligomeric matrix protein): implicated via orthology, IEA based on COMP (Hsa)
